Gene list: relapsing polychondritis
Species: Homo sapiens
Database: Harmonizome dataset DISEASES Text-mining Gene-Disease Association Evidence Scores
Set type: disease
Association: gene-disease associations from automated text-mining of biomedical literature
Measurement: association by text-mining

Genes (31):
MATN1, PRTN3, COMP, IL6R, TNFRSF1B, ARSL, IL1RN, IGHA1, CD79A, HSH2D, CRP, TNF, CCL4, CCL4L2, CCL4L1, TREM1, SMUG1, NCOA1, CD4, GPANK1, CD1D, ENO1, HRH2, CD52, GRIN2B,
CALR, RARS1, CD163, CTSK, MIF, CD68
